absent interdental cells
Mus musculus, Mouse Genome Informatics, Mammalian Phenotype annotations of single-gene genotypes

absence of the long, spindle-shaped cells arranged in parallel rows, oriented with their vertical axis perpendicular to the luminal surface of the spiral limbus; they secrete potassium ions into the endolymph and secrete the tectorial membrane

Identifier: MP:0004483
Parent terms: is a abnormal interdental cell morphology

Genes whose perturbation gives this phenotype (1):
- Tgfb2 (transforming growth factor, beta 2): Tgfb2<tm1Doe>/Tgfb2<tm1Doe> PMID:9217007
